detection of mechanical stimulus involved in sensory perception of touch
Xenopus tropicalis, Gene Ontology annotations

The series of events involved in the perception of touch in which a mechanical stimulus is received and converted into a molecular signal.

Identifier: GO:0050976
Synonyms: perception of touch, detection of mechanical stimulus; perception of touch, sensory detection of mechanical stimulus; perception of touch, sensory transduction of mechanical stimulus; sensory detection of mechanical stimulus during perception of touch; sensory transduction of mechanical stimulus during perception of touch; tactition, sensory detection of mechanical stimulus
Parent terms: is a detection of mechanical stimulus involved in sensory perception; part of sensory perception of touch
Aspect: biological process
Evidence codes: ISS sequence or structural similarity

Genes annotated directly (1):
- tmem87b (transmembrane protein 87B): acts upstream of or within, ISS
